GO term: oligosaccharyltransferase complex A
Species: Rattus norvegicus
Database: Gene Ontology annotations
Description: An oligosaccharyltransferase complex that contains STT3A as the catalytic subunit.
Identifier: GO:0160226
Synonyms: OST-A
Parent terms: is a oligosaccharyltransferase complex
Aspect: cellular component
Evidence codes: IEA electronic annotation; ISO sequence orthology

Genes annotated directly (2):
- Stt3a (STT3 oligosaccharyltransferase complex catalytic subunit A): part of, IEA; ISO
- Ost4 (oligosaccharyltransferase complex subunit 4, non-catalytic): part of, IEA; ISO

Genes annotated directly: part of, ISO (7):
- Tmem258 (transmembrane protein 258)
- Dad1 (defender against cell death 1)
- Krtcap2 (keratinocyte associated protein 2)
- Rpn1 (ribophorin I)
- Ddost (dolichyl-diphosphooligosaccharide--protein glycosyltransferase non-catalytic subunit)
- Rpn2 (ribophorin II)
- Ostc (oligosaccharyltransferase complex non-catalytic subunit)
